Organism: Bos taurus
Source: Gene Ontology annotations
Aspect: biological process
Evidence codes: IDA direct assay; IEA electronic annotation; ISS sequence or structural similarity

Genes annotated directly (3):
- DPEP1 (dipeptidase 1): involved in, ISS
- CPA1 (carboxypeptidase A1): involved in, IDA PMID:12729612
- LTC4S: involved in, IEA; ISS

Genes annotated directly: involved in, IEA (6):
DPEP2, ALOX5AP, ABCC10, MGST3, LTA4H, MGST2

Further genes annotated to more specific terms (2):
ALOX5 PTGR1

GO term: leukotriene metabolic process
The chemical reactions and pathways involving leukotriene, a pharmacologically active substance derived from a polyunsaturated fatty acid, such as arachidonic acid.
Identifier: GO:0006691
Synonyms: leukotriene metabolism
Parent terms: is a icosanoid metabolic process
Child terms with annotated genes: leukotriene biosynthetic process (6); leukotriene catabolic process (2); leukotriene B4 metabolic process (1); leukotriene A4 metabolic process (1)
